# fallopian tube disease

Organism: Caenorhabditis elegans
Source: Alliance of Genome Resources disease annotations
Evidence codes: IEA electronic annotation

A female reproductive system disease that is located in the fallopian tube.

Associated genes (2):
- cki-1 (Cyclin-dependent kinase inhibitor 1): marker via orthology, IEA based on CDKN1B (Hsa)
- cki-2 (Cyclin-dependent kinase inhibitor domain-containing protein): marker via orthology, IEA based on CDKN1B (Hsa)

Identifier: DOID:1962
Synonyms: fallopian tube diseases; tubal obstruction; tubal obstructions
Parent terms: is a female reproductive system disease; is a Adnexal Diseases
